Organism: Homo sapiens
Source: Enrichr library DisGeNET
Set type: genes associated with a disease
Resource: https://www.disgenet.org

Genes (28):
CHRM2, GRIK3, BDNF, NRG1, SYNE1, CRTC1, AVP, SLC6A4, CRHR1, APOA1, TSNAX, P2RX7, CRH, TOR1A, NR3C1, GSK3B, DISC1, AVPR1B, CREB1, HTR2C, GRM7, H19, APOA4, MTHFR, LINC02210-CRHR1,
PDLIM5, CACNA1C, ACE

Gene set: Recurrent major depressive episodes
